GO term: iron-sulfur cluster assembly
Species: Arabidopsis thaliana
Database: Gene Ontology annotations
Description: The incorporation of iron and exogenous sulfur into a metallo-sulfur cluster.
Identifier: GO:0016226
Synonyms: iron-sulphur cluster assembly
Parent terms: is a metallo-sulfur cluster assembly
Child terms with annotated genes: iron incorporation into metallo-sulfur cluster (1); [2Fe-2S] cluster assembly (2)
Aspect: biological process
Evidence codes: IBA biological aspect of ancestor; IC inferred by curator; IDA direct assay; IEA electronic annotation; IGI genetic interaction; IMP mutant phenotype

Genes annotated directly (12):
- ABCI7 (non-intrinsic ABC protein 6): acts upstream of or within, IDA PMID:15184673 | involved in, IEA; IBA
- AE7 (MIP18 family protein (DUF59)): acts upstream of or within, IMP PMID:23104832
- AT5G06410 (DNAJ heat shock N-terminal domain-containing protein): involved in, IMP PMID:19865480
- AT5G18400 (Cytokine-induced anti-apoptosis inhibitor 1, Fe-S biogenesi): involved in, IGI with AT3G02280, SGD:S000001779 PMID:23754812; IEA; IBA
- CPISCA (chloroplast-localized ISCA-like protein): acts upstream of or within, IDA PMID:15888686 | involved in, IEA; IBA
- emb1345 (Transducin/WD40 repeat-like superfamily protein): acts upstream of or within, IGI with SGD:S000002675 PMID:23104832 | involved in, IEA; IBA
- GrxC5 (Glutaredoxin family protein): acts upstream of or within, IDA PMID:21632542
- HCF101 (ATP binding protein): acts upstream of or within, IDA PMID:19817716 | involved in, IEA; IBA
- NFS1 (nitrogen fixation S (NIFS)-like 1): acts upstream of or within, IDA PMID:17417719 | involved in, IBA; IEA
- NFU2 (NIFU-like protein 2): acts upstream of or within, IMP PMID:15031412 | involved in, IEA
- QS (quinolinate synthase): acts upstream of or within, IC PMID:17452319 | involved in, IEA
- SUFE2 (sulfur E2): acts upstream of or within, IC PMID:17452319 | involved in, IEA

Genes annotated directly: involved in, IEA (9):
AT3G02280, AT5G61220, ISU1, ISU2, ISU3, NFU1, NFU3, NFU4, NFU5

Genes annotated directly: involved in, IBA (6):
AT1G55805 mtHsc70-1 CPSUFE AT5G17560 MTHSC70-2 NAP7

Genes annotated directly: involved in, IEA; IBA (9):
ABCI8, ABCI9, AT2G16710, AT2G36260, AT4G32990, AT5G03905, FH, INDH, NBP35

Further genes annotated to more specific terms (1):
CPNIFS
